# Infection By Human Herpesvirus

Organism: Homo sapiens
Source: Harmonizome dataset DisGeNET Gene-Disease Associations
Set type: disease
Association: gene-disease associations curated from genetic association studies
Measurement: genetic association by data aggregation from genome-wide association and other genetic association studies

Genes (19):
MAPK9, ACOT13, POLG, IL10, CSF2, IL6, TP53, LAMC2, CD4, IFNG, IFNB1, CREB1, CTSS, CD46, CPT2, TLR9, IRF5, MAPK8, CD59

Link: https://www.disgenet.org/browser/0/1/0/C0854530
